establishment of blood-brain barrier
Canis lupus familiaris, Gene Ontology annotations

Establishment of the barrier between the blood and the brain. The cells in the brain are packed tightly together preventing the passage of most molecules from the blood into the brain. Only lipid soluble molecules or those that are actively transported can pass through the blood-brain barrier.

Identifier: GO:0060856
Synonyms: establishment of BBB; establishment of blood/brain barrier
Parent terms: is a cell development; part of central nervous system development
Child terms with annotated genes: establishment of endothelial blood-brain barrier (1); establishment of glial blood-brain barrier (1)
Aspect: biological process
Evidence codes: IBA biological aspect of ancestor; IEA electronic annotation

Genes annotated directly (1):
- LSR (lipolysis stimulated lipoprotein receptor): involved in, IBA; IEA

Further genes annotated to more specific terms (2):
CLDN3 MXRA8
